Term: integumentary system benign neoplasm
Species: Homo sapiens
Database: DISEASES (Jensen lab), knowledge channel; confidence from 1 to 5
Description: An organ system benign neoplasm located in the integumentary system organs.
Identifier: DOID:0060121
Parent terms: is a organ system benign neoplasm; is a integumentary system disease
Child terms with annotated genes: skin benign neoplasm (7)

Genes annotated directly (7):
- LGALS7 (galectin 7): confidence 2, AmyCo
- KRT5 (keratin 5): confidence 4, AmyCo
- KRT1 (keratin 1): confidence 4, AmyCo
- ACTB (actin beta): confidence 2, AmyCo
- KRT14 (keratin 14): confidence 4, AmyCo
- ACTG1 (actin gamma 1): confidence 2, AmyCo
- CTNNB1 (catenin beta 1): confidence 5, MedlinePlus
